# regulation of type B pancreatic cell development

Organism: Homo sapiens
Source: Gene Ontology annotations
Aspect: biological process
Evidence codes: IEA electronic annotation; IMP mutant phenotype; ISS sequence or structural similarity; TAS traceable author statement

Any process that modulates the frequency, rate or extent of pancreatic B cell development.

Genes annotated directly (4):
- AKT1 (AKT serine/threonine kinase 1): involved in, TAS
- BMAL1 (basic helix-loop-helix ARNT like 1): involved in, ISS
- CLOCK (clock circadian regulator): involved in, ISS; IEA
- RHEB (Ras homolog, mTORC1 binding): involved in, IMP PMID:19258434

Further genes annotated to more specific terms (5):
BAD, GSK3A, GSK3B, NKX6-1, RFX3

Identifier: GO:2000074
Synonyms: regulation of pancreatic B cell development; regulation of pancreatic beta cell development
Parent terms: is a regulation of cell development
Regulates: regulates type B pancreatic cell development
Child terms with annotated genes: negative regulation of type B pancreatic cell development (2); positive regulation of type B pancreatic cell development (3)
